microRNA set: IFRD2
Species: Homo sapiens
Database: miEAA, miRTarBase mature

microRNAs (21):
- hsa-miR-124-3p
- hsa-miR-125a-5p
- hsa-miR-125b-5p
- hsa-miR-16-5p
- hsa-miR-26b-5p
- hsa-miR-30a-5p
- hsa-miR-3189-5p
- hsa-miR-3915
- hsa-miR-3928-3p
- hsa-miR-4293
- hsa-miR-4319
- hsa-miR-4758-3p
- hsa-miR-544b
- hsa-miR-5582-5p
- hsa-miR-5699-5p
- hsa-miR-596
- hsa-miR-605-3p
- hsa-miR-615-3p
- hsa-miR-6779-3p
- hsa-miR-6856-3p
- hsa-miR-7976
